tetraethylammonium
Homo sapiens, Probes & Drugs

Targets (38):
- AQP1 (aquaporin 1 (Colton blood group)): inhibitor
- CHRM1 (cholinergic receptor muscarinic 1): biochemical pActivity 5.5
- CHRNA9 (cholinergic receptor nicotinic alpha 9 subunit): agonist, inhibitor
- KCNA1 (potassium voltage-gated channel subfamily A member 1): blocker, inhibitor; biochemical pActivity 4.52
- KCNA10 (potassium voltage-gated channel subfamily A member 10): blocker
- KCNA3 (potassium voltage-gated channel subfamily A member 3): blocker
- KCNA5 (potassium voltage-gated channel subfamily A member 5): blocker
- KCNA6 (potassium voltage-gated channel subfamily A member 6): blocker
- KCNA7 (potassium voltage-gated channel subfamily A member 7): blocker; biochemical pActivity 4.1
- KCNB1 (potassium voltage-gated channel subfamily B member 1): blocker
- KCNB2 (potassium voltage-gated channel subfamily B member 2): blocker
- KCNC1 (potassium voltage-gated channel subfamily C member 1): blocker
- KCNC2 (potassium voltage-gated channel subfamily C member 2): blocker; biochemical pActivity 4.2
- KCNC3 (potassium voltage-gated channel subfamily C member 3): blocker
- KCNC4 (potassium voltage-gated channel subfamily C member 4): blocker
- KCND1 (potassium voltage-gated channel subfamily D member 1): blocker
- KCNJ4 (potassium inwardly rectifying channel subfamily J member 4): antagonist; biochemical pActivity 4.21
- KCNMA1 (potassium calcium-activated channel subfamily M alpha 1): blocker, inhibitor
- KCNMB4 (potassium calcium-activated channel subfamily M regulatory beta subunit 4): inhibitor
- KCNN1 (potassium calcium-activated channel subfamily N member 1): blocker
- KCNN2 (potassium calcium-activated channel subfamily N member 2): blocker
- KCNN3 (potassium calcium-activated channel subfamily N member 3): blocker
- KCNQ2 (potassium voltage-gated channel subfamily Q member 2): blocker
- KCNQ3 (potassium voltage-gated channel subfamily Q member 3): blocker
- KCNQ4 (potassium voltage-gated channel subfamily Q member 4): blocker
- KCNQ5 (potassium voltage-gated channel subfamily Q member 5): blocker
- KCNT1 (potassium sodium-activated channel subfamily T member 1): blocker, antagonist
- KCNT2 (potassium sodium-activated channel subfamily T member 2): blocker, inhibitor
- KCSA: inhibitor
- KDM4E (lysine demethylase 4E): biochemical pActivity 4.6
- NFKB1 (nuclear factor kappa B subunit 1): biochemical pActivity 4.95
- NFO: biochemical pActivity 4.9
- PMP22 (peripheral myelin protein 22): biochemical pActivity 4.02
- SLC22A1 (solute carrier family 22 member 1): cellular pActivity 4.33
- SLC22A2 (solute carrier family 22 member 2): cellular pActivity 4.87
- SLC47A1 (solute carrier family 47 member 1): modulator
- TRPV2 (transient receptor potential cation channel subfamily V member 2): inhibitor
- TSHR (thyroid stimulating hormone receptor): biochemical pActivity 5.4
